mmu-miR-6901-3p
Mus musculus, DIANA-TarBase v9

Targets supported by HITS-CLIP (10):
Aff4 Ccdc50 Ddx3x Fez2 Plk3 Ppp2ca Prss8 Rbms1 Riok3 Scaf1
